chorismate biosynthesis
Saccharomyces cerevisiae, YeastCyc, ConsensusPathDB

Genes (4):
ARO4 ARO3 ARO2 ARO1
